# 1,4-Dithiothreitol

Organism: Homo sapiens
Source: Harmonizome dataset DrugBank Drug Targets
Set type: drug
Association: protein-drug associations by manual literature curation
Measurement: association by literature curation

The threo-diastereomer of 1,4-dimercaptobutane-2,3-diol. (Chemical Entities of Biological Interest Ontology, CHEBI_18320)

Genes (10):
- ALDH1A1 (aldehyde dehydrogenase 1 family member A1)
- AXIN1 (axin 1)
- CAMK2A (calcium/calmodulin dependent protein kinase II alpha)
- GSTZ1 (glutathione S-transferase zeta 1)
- HMGCR (3-hydroxy-3-methylglutaryl-CoA reductase)
- LGALS1 (galectin 1)
- MSRA (methionine sulfoxide reductase A)
- PPIB (peptidylprolyl isomerase B)
- TPI1 (triosephosphate isomerase 1)
- TRPM7 (transient receptor potential cation channel subfamily M member 7)

Link: http://www.drugbank.ca/drugs/DB04447
